# SWI6

Organism: Saccharomyces cerevisiae
Source: YeastEnrichr library GO Biological Process 2018
Set type: genes annotated to a Gene Ontology biological process

Genes (68):
- AZF1 (Azf1p)
- BAS1 (Bas1p)
- CCR4 (CCR4-NOT core exoribonuclease subunit CCR4)
- CEG1 (mRNA guanylyltransferase)
- CKS1 (cyclin-dependent protein kinase regulatory subunit CKS1)
- CRT10 (Crt10p)
- CSE2 (Cse2p)
- CST6 (Cst6p)
- DAL80 (Dal80p)
- DAL81 (Dal81p)
- ELP2 (Elongator subunit ELP2)
- ELP3 (Elongator subunit ELP3)
- ELP4 (Elongator subunit ELP4)
- ELP6 (Elongator subunit ELP6)
- FYV5 (Fyv5p)
- GAT2 (Gat2p)
- GPB2 (Gpb2p)
- GZF3 (Gzf3p)
- HAA1 (Haa1p)
- HAC1 (transcription factor HAC1)
- HIR1 (Hir1p)
- HIR2 (Hir2p)
- HMLALPHA1 (transcriptional co-activator mating type protein alpha)
- HST4 (NAD-dependent histone deacetylase HST4)
- IFH1 (Ifh1p)
- IME1 (transcription factor IME1)
- MAC1 (Mac1p)
- NCB2 (negative cofactor 2 transcription regulator complex subunit NCB2)
- OPI1 (transcriptional regulator OPI1)
- PDR1 (drug-responsive transcription factor PDR1)
- PDR3 (drug-responsive transcription factor PDR3)
- PGD1 (Pgd1p)
- POG1 (Pog1p)
- RAD3 (TFIIH/NER complex ATP-dependent 5'-3' DNA helicase subunit RAD3)
- RAD4 (Rad4p)
- RFM1 (Rfm1p)
- RGM1 (Rgm1p)
- RGR1 (Rgr1p)
- RIM15 (protein kinase RIM15)
- RRD1 (peptidylprolyl isomerase RRD1)
- SAP30 (Sap30p)
- SAS2 (histone acetyltransferase)
- SAS3 (histone acetyltransferase)
- SFH1 (Sfh1p)
- SGF29 (Sgf29p)
- SIN3 (transcriptional regulator SIN3)
- SIN4 (Sin4p)
- SIP3 (Sip3p)
- SOK2 (Sok2p)
- SPN1 (transcription factor SPN1)
- SRB2 (Srb2p)
- SRB4 (Srb4p)
- SRB5 (Srb5p)
- SRB6 (Srb6p)
- SRB7 (Srb7p)
- SRB8 (Srb8p)
- SSU72 (RNA polymerase II subunit A C-terminal domain phosphatase)
- TEC1 (Tec1p)
- TFG1 (transcription factor IIF subunit TFG1)
- THI2 (Thi2p)
- THI3 (branched-chain-2-oxoacid decarboxylase THI3)
- TRA1 (histone acetyltransferase TRA1)
- VID28 (glucose-induced degradation complex subunit VID28)
- YAP3 (Yap3p)
- YAP6 (Yap6p)
- YJL206C (uncharacterized protein)
- YOR338W (uncharacterized protein)
- YTA7 (chromatin segregase YTA7)
